Organism: Homo sapiens
Source: Enrichr library Jensen DISEASES
Set type: genes associated with a disease
Resource: http://diseases.jensenlab.org/

Genes (24):
- POLR1D (RNA polymerase I and III subunit D)
- RPS14 (ribosomal protein S14)
- DHODH (dihydroorotate dehydrogenase (quinone))
- ZBTB14 (zinc finger and BTB domain containing 14)
- TSR2 (TSR2 ribosome maturation factor)
- EFTUD2 (elongation factor Tu GTP binding domain containing 2)
- TCOF1 (treacle ribosome biogenesis factor 1)
- NOP56 (NOP56 ribonucleoprotein)
- NOLC1 (nucleolar and coiled-body phosphoprotein 1)
- SF3B4 (splicing factor 3b subunit 4)
- PYGO2 (pygopus family PHD finger 2)
- WDR43 (WD repeat domain 43)
- RPS28 (ribosomal protein S28)
- MSX2 (msh homeobox 2)
- ANXA6 (annexin A6)
- CSNK2A1 (casein kinase 2 alpha 1)
- POLI (DNA polymerase iota)
- KBTBD8 (kelch repeat and BTB domain containing 8)
- POLR1A (RNA polymerase I subunit A)
- ALX3 (ALX homeobox 3)
- PLCB4 (phospholipase C beta 4)
- TXNL4A (thioredoxin like 4A)
- VWA1 (von Willebrand factor A domain containing 1)
- HOXA2 (homeobox A2)

Set: Treacher Collins syndrome
